spheroid body myopathy
Homo sapiens, GenCC gene-disease validity submissions

Identifier: MONDO:0008448

Genes (1):
- MYOT (myotilin): supportive (autosomal dominant, Orphanet) PMID:16380616
